19139136-TableS2
Homo sapiens, Harmonizome dataset GeneSigDB Published Gene Signatures

Study: PMID:19139136
Link: http://genesigdb.org/genesigdb/signaturedetail.jsp?signatureId=19139136-TableS2
Set type: PubMedID
Association: gene-PubMedID associations by PubMedID of publication reporting gene signature
Measurement: association by data aggregation

Genes (351):
ABCC3, ABHD2, ABHD3, ACKR3, ACOX2, ADAMTS6, ADAMTS9, ADGRF1, ADGRG3, ADM2, AGPS, AKR1C1, AKR1C3, ALG10, ALG6, ALOX5AP, AMIGO2, AMOTL2, ANKRD22, ANKRD29, ANLN, APBA1, APLN, APOA1, APOL6,
ARHGAP26, ARHGEF26, ARID5B, ASB9, ASF1B, ASIC4, ASRGL1, ATAD2, ATAD5, ATF7IP2, ATP8B4, AURKB, BARD1, BCAS3, BEST3, BEX2, BRI3BP, BRIP1, C19orf18, C1QTNF2, C21orf58, C3AR1, CABCOCO1, CALML6, CARD16,
CBS, CCDC110, CCNA1, CCNA2, CD83, CDC45, CDK2, CDKN2C, CEACAM6, CENPI, CENPM, CFAP68, CH25H, CHAC2, CHAF1A, CHMP6, CHRNA10, CHST4, CLDN11, CLEC2B, CLGN, CLIP3, CMTM5, CNIH3, COL22A1,
COMMD4, COX8C, COXFA4L2, CPA4, CPEB2, CRABP2, CRCT1, CREBRF, CSRNP1, CST7, CTSC, DHCR7, DHFR, DKK1, DMRT3, DNAH17, DNAI4, DNASE1L3, DNMT1, DPY19L1, DSEL, DSN1, DTL, DUT, E2F1,
E2F2, E2F7, E2F8, ECM2, EFCAB13, EIF1AX, EIF3C, ELAVL2, ELOVL2, ENOSF1, ERC2, ERCC6L, ERO1B, ESPL1, ESRRB, EXO1, FANCA, FANCB, FEN1, FGF5, FGFBP1, FIRRM, FKBP5, FOXA3, FRMD6,
FRY, FTH1, FTMT, GALNT2, GDF15, GINS2, GJC1, GLIPR1L1, GLIPR1L2, GLT8D2, GMNN, GPR84, GPR87, GPRC5A, GSAP, GTF2IRD2B, H2AZ2, H3C1, HAS3, HFE, HMGB1, HP, HRK, HSD17B2, HSP90AA1,
ICA1, IDUA, IFIT3, IFNB1, IGDCC4, IL13RA2, IL24, IL33R, IL6, IL6R, IL7R, INSL3, INSYN2B, IRAK2, IRF1, JKAMP, KCNJ15, KIF11, KIF24, KLF13, KLF4, KLHL10, KLHL24, KLK5, KNL1,
KRTAP2-4, KYNU, LAMA1, LDLR, LMNB1, LRR1, LRRC45, LRRC49, LRRC8C, LSM10, MAP2, MARCHF1, MASTL, MCF2L, MCM10, MCM3, MCM4, MCM5, MCM6, MCM7, MEFV, MEGF9, MERTK, MICAL3, MKX,
MMP24, MMP3, MTFR2, MUC5B, MYOM1, NASP, NCAPD3, NCEH1, NDRG1, NEBL, NECAB2, NF2, NIBAN1, NLRP12, NOD2, NPTN, NR2F1, NRGN, NRM, NSFL1C, NTN4, NTNG1, NUP85, NXF3, OGDH,
OPN1SW, ORC6, OSR2, OTULINL, PABPC1, PCSK1, PCSK4, PDE2A, PGPEP1, PHF21A, PILRA, PKMYT1, PLA2G4A, PLIN2, PLK2, POLA2, POLD1, POLE2, POP1, PPFIBP2, PPP1R15A, PRADC1, PROM2, PRSS23, PSMB10,
PSMC3IP, PTGS2, PTPRB, PXMP2, RAD51, RAD51AP1, RAD54L, RBL1, RELT, REPS2, RFC2, RFC5, RFWD3, RGS2, RMI1, RMI2, RRM2, S100P, S1PR3, S1PR5, SCARA3, SDC1, SEMA5A, SEMA6D, SERPINB7,
SFXN5, SGO1, SH3GL2, SHMT1, SIPA1L2, SKAP1, SKP1, SLC16A10, SLC22A15, SLC28A1, SLC35G1, SLC36A4, SLC7A6, SLC7A8, SLC8A3, SLN, SNRNP25, SNTB1, SPAG1, SPC24, SPC25, SPTAN1, SRSF2, STMN1, SYTL3,
TAFA2, TANC2, TAS2R31, TCIM, TEDC2, TENT5B, TGFB3, THBD, THBS1, THEMIS2, TIPIN, TK1, TK2, TLR2, TMC4, TMEM109, TMEM178A, TMEM45B, TNFAIP6, TNFSF18, TNK2, TOMM40L, TOX2, TPCN2, TRGC1,
TRIB1, TSC22D1, TSPAN9, TTLL1, TUBB4B, TUBB6, UBE2G2, UBE2T, UCN, UHRF1, UNC5CL, UNG, VEGFA, VOPP1, WDFY4, WDHD1, WDR76, WIPI1, WSB2, XRCC2, ZMPSTE24, ZMYND12, ZMYND15, ZNF461, ZNF581,
ZWINT
